spina bifida occulta
Homo sapiens, Harmonizome dataset HPO Gene-Disease Associations

The closed form of spina bifida with incomplete closure of a vertebral body with intact overlying skin. (Human Phenotype Ontology, HP_0003298)

Link: http://compbio.charite.de/hpoweb/showterm?id=HP:0003298
Set type: phenotype
Association: gene-phenotype associations by mapping disease genes to disease phenotypes
Measurement: association by data aggregation

Genes (44):
AMER1, ARID1A, ARID1B, B3GLCT, BAZ1B, BRAF, CCBE1, CHRNG, CLIP2, CREBBP, CUL7, DLL3, ELN, FLNB, FUZ, GTF2I, GTF2IRD1, HES7, IKBKG, IRF6, LFNG, LIG4, LIMK1, MASP1, MESP2,
MYH3, NSUN2, PORCN, PTCH1, PTPN11, RAB23, RAF1, RECQL4, RFC2, SALL4, SMARCA4, SMARCB1, SMARCE1, SOX11, TBL2, TBX6, TNXB, VANGL1, VANGL2
